GO term: leukotriene D4 catabolic process
Species: Canis lupus familiaris
Database: Gene Ontology annotations
Description: The chemical reactions and pathways resulting in the breakdown of leukotriene D4.
Identifier: GO:1901749
Synonyms: leukotriene D4 breakdown; leukotriene D4 catabolism; leukotriene D4 degradation
Parent terms: is a leukotriene catabolic process; is a sulfur compound catabolic process; is a icosanoid catabolic process
Aspect: biological process
Evidence codes: IEA electronic annotation

Genes annotated directly (1):
- DPEP2 (dipeptidase 2): involved in, IEA
